Gene set: GR-M
Species: Homo sapiens
Database: Harmonizome dataset Klijn et al., Nat. Biotechnol., 2015 Cell Line Gene Expression Profiles
Set type: cell line
Association: gene-cell line associations by differential expression of gene across cell lines
Measurement: gene expression by RNA-seq

High expression (533):
WDR31, WNT4, OGFR, AZIN2, SLX4IP, CARD19, WLS, MORC4, SLC23A2, FAM120A, GFPT2, ITIH4, ZCCHC24, PCED1B, IL6ST, SLC9A7, TSC22D1-AS1, F2RL1, RNF24, IL15RA, PHC2, MIR3605, ST6GALNAC6, CALHM2, TAGLN2,
RAB27B, TIMP1, RAB31, DYNC2I1, WASL, BICD2, PLLP, OAF, NUB1, JCAD, CAP1, PSMF1, B4GALT5, IRF1, PTPRE, TGM2, ITPA, IFFO2, PTPRF, BCL3, CEBPB, HPCAL1, DPYD, KIFC3, SNRPB,
PLXNA1, SLC37A2, JAG1, STAU1, NHS, ELK1, SFR1, LRP5, PLAAT4, BIN1, MRGBP, SUFU, ACO1, GBP3, XRN2, PNPLA6, CDK20, MAVS, DNAJC5, TRIM56, DDX10, BHLHE41, AQP1, CYP2S1, SSPN,
APOL3, DNAJB6, CENPB, SLC71A2, HOXB3, CHST15, CSTF1, UBE2L6, SYN1, ESF1, CDS2, CP, CFAP45, ZNF282, CKS2, SMAD3, SIN3B, PODXL, ADD3-AS1, FAM120AOS, GAS2L1, SCP2, TOGARAM2, IQSEC2, ARFRP1,
ARRB1, ANKEF1, RIN2, SPATA2, IDH3B, UCKL1-AS1, ZNF175, TNS4, MTG2, VAMP5, TNFRSF10B, ST3GAL5, TFPI, CLIP2, PRKCA, TNIK, CARINH, HPS3, TMEM131, FRMD4B, SLC9A8, TGFB1, VPS16, PTPRA, NOL8,
SHC1, ZFPM1, OSCP1, RN7SL2, TCEA2, CSNK2A1, SUSD1, PGM5P2, ADISSP, NINJ1, SRC, F2R, LGR4, ETFRF1, SLC25A22, SNX30, FBXL13, UBALD1, ITGA2, BCO2, FLJ42351, UBE2O, SLC66A2, BMERB1, PSMA7,
CAPRIN2, NR1H3, AUH, KIF16B, ZBTB7A, PREX1, ANGPT2, DNMBP, TNFRSF21, NOM1, CA9, ST6GALNAC4, STAR, COL6A1, RPH3AL, ZMIZ1, LRRC8C, GALNT10, PLP2, MUC6, NUMB, RPGR, SLC30A7, MPG, IPPK,
UBE2V1, YARS2, MOCS3, SP140L, DPP9, MIGA2, S100A3, NAA35, GBP1, CFP, MTF1, DPCD, DNMBP-AS1, BCAR3, SPSB1, CFAP210, TMEM87B, MX2, OSBPL5, SERPINB9, ESYT2, PHF12, MARCKSL1, ARHGAP26, EFNA5,
TMEM91, SHB, HELZ2, TSC22D2, SLC16A3, CTDSP1, MYADM, SEMA6B, ARFGAP1, NCS1, SNIP1, MKKS, SHLD1, TCP11L2, ZNF414, SMIM26, PLIN4, NRIP1, POR, DPP9-AS1, UCKL1, H6PD, C1GALT1C1, HYI, TNS2,
AK2, PSMB10, ZNF512B, SLC20A1, PFKP, TMEM53, GPR135, IGDCC4, HDAC1, TGFB2, PSMA5, LOC100129046, NAA20, ZNF792, TRAPPC12, NDE1, NPEPL1, SPTLC1, MIR3176, MAP2K7, RTEL1-TNFRSF6B, STK35, ZNF557, GBP2, RIPOR3,
CD14, RBMXL1, SERPINB6, SLC6A9, TUBGCP2, OLFML2A, GPCPD1, ZNF343, TNFRSF6B, LRRC8B, MAGI1, CLCN4, MOV10, POLR3F, KLHL26, AASS, APOC1, PEDS1-UBE2V1, UBOX5, GFI1, SLC15A3, CASP8, SIX5, ATG9A, ENTREP3,
FASTKD5, IGFBP4, PHF2, URM1, SMAD6, B9D2, SLC35E4, KLHL3, ABCD1, TMEM39B, KRAS, MTLN, BLVRA, ARAF, MRPS26, PRR7, ABCA2, SPRY1, RTN4, LDLR, DDX27, POFUT4, MCL1, AK4, ZNF169,
CUL4B, FOSB, ELFN2, MUC12, KPNA6, H19, SEPTIN9, SNORD12C, TNFRSF18, ARHGAP42, LTBP3, PITPNM2, PFDN4, OTUD5, ZNF609, SNRPB2, TRPV2, CARD10, WWC3, CCNJL, TAF4, ADD3, PRMT2IP, EIF2B3, PC,
CDC42EP4, CILP2, ABCA1, ZGPAT, HIVEP3, CIMAP1B, RAB8B, EDEM3, ANG, MT1X, PTPA, MIR671, CRNKL1, NR2F1, DNALI1, PTPN1, ARL9, SPRY4, SP110, NPAS2, IL4R, SOCS3, PAQR5, DND1, HSDL2,
GMEB2, SLC25A24, PROCR, LARP6, FBXO46, RPS21, TRIM8, MYRF, FLT3LG, CXorf38, GEMIN5, FNBP1, CLDND2, DTWD1, FAM171A1, SIPA1L1, TYMP, SULF2, IMPDH1, RFX2, ZNF133, TMEM231, BCAR1, ZNFX1, CDC25B,
MT1E, LOC642852, DPM1, TPD52L2, PARP12, KYAT1, FKBP1A-SDCBP2, RGS19, MIR4775, MYOM1, FKBP15, NCOR2, CYB5B, LDHA, CD44, SLC35F2, GRK5, AP5S1, SLC4A2, LRRC8D, BEND7, HIC1, PET117, AMER1, CD58,
CNIH3, PRNP, PPP4R1L, BCORL1, TPBG, GNE, ABLIM3, AOPEP, HIP1, DNAJB12, INTS13, PHETA1, GCNT1, PHLDA1, PVT1, ANK1, RBCK1, RNASE4, WDR55, NXT1, FKBP1A, ZSWIM3, CUL1, IFITM3, NDUFAF5,
ATRN, LOXL4, PGM1, DUSP6, KRT80, LIMK1, GSPT2, DDRGK1, M1AP, LPCAT4, RTF2, LOC100130548, PYROXD2, ELOB, AGAP3, PARS2, NACC2, ERRFI1, RILPL2, TRPV4, ROR1, ANKZF1, PHLDA2, ST3GAL2, ZNF484,
STEAP3, CFAP69, PARP14, DSTN, DIS3L2, ELP1, CACNA1I, MSX1, OSBPL9, TSC22D1, SPRED3, PHOSPHO2, PTDSS2, SYT12, RRBP1, ADRM1, LRRC41, SPEF1, DNAJC22, PLEK2, DPH3P1, STX16-NPEPL1, PGK1, NDUFB2, SZT2,
MT2A, NDUFB6, IFT56, LOC100130331, NDUFB2-AS1, HEG1, CRLS1, DLG5-AS1, SLC30A1, CCDC181, NDUFAF2, UNC13D, LRRC8A, THAP4, C4A, MNMIP1, LAT, NIBAN2, LRRC56, PARP10, ARL10, PNPLA3, ECE1, POLD4, SLC12A8,
NOTCH1, CREB3L2, WFDC3, DOLPP1, CHPF2, PCED1A, MOK, PSME2, PSMB2, OSMR, ERI3, EXOC3L1, SLC25A37, C4B, TRAFD1, CDK12, RAE1, TRMT6, LRP8, SND1, PLB1, P2RX5, SPATC1L, BBS5, SLC25A25,
SPATS2L, C4B_2, YBX1, SLC16A6, PDIA4, WDFY2, SFXN3, TOP1

Low expression (561):
PMM1, RASIP1, ZDHHC23, SNORA75, ITM2B, RGS9BP, GRID2IP, SLC10A5, DTNB, BICRAL, ZBED3, FLJ45513, PROX2, PAIP2B, ACTA1, ZBED3-AS1, TLL2, PTP4A1, FOXO1, GPR137C, BFSP2, PEX2, PPM1E, C8orf44-SGK3, MFAP3L,
EIF2AK1, SERPINI1, FRY, GPR68, SNX13, EPCIP-AS1, APBA1, ASAH1, INTS6L, JPH4, SESTD1, TEX14, TRNAU1AP, COMMD2, TAPT1, ABCC11, BAIAP2L2, LOC100506713, MYB, CPEB3, SLC8A2, CLUL1, GNAL, MPPE1, PCDHB10,
LINC00933, SACK1E, MT-TE, MAK, ALOX12B, FAM220A, ADCY5, SENP7, SAMD13, EVL, ACER2, SGK3, PCDHB14, STAG3, VPS52, SMAD4, TSPAN12, TENT5A, TBC1D30, CDKL5, IL16, FMO4, PRIM2, FAM184A, FOXN3-AS1,
ICMT-DT, GAB2, ALDH8A1, REEP1, SPOCK2, H4C5, HCG25, SESN3, C4orf36, COQ6, LOC645513, TRIM36, TAF11, CYP2R1, OARD1, JDP2, MRM2, CHAC1, TBC1D22B, LOC100506207, NFKBIE, NEK3, CLIC2, NELFE, MED20,
BTBD6, KLHDC2, CD4, CASTOR3P, TAX1BP1, DERA, ASNS, GAB1, NCOA2, XKR9, RAPGEF5, OTUD3, TMEM117, DCK, BOLA2B, TMEM170B, RGMB-AS1, DOP1B, SBDS, BRD2, FAM161B, NUDT19, C1orf21, ZNF704, CPPED1,
KIAA0319, PRSS12, C5orf22, SDR39U1, MIOS, STON2, SLC2A4, POPDC2, SERAC1, MCM9, PDE7A, SLC15A2, SYNE2, LIN54, ACOT13, CCDC117, PNLDC1, MRPS10, CORT, IKZF2, PAFAH2, ADI1, C1QTNF3, TMC3, LOC643387,
LRRC57, TBX19, ID3, SPDYE1, CD101, PMS2, VPS50, NOS1AP, H3C2, NFATC4, CACNA1C, MEGF11, HECA, LOC730101, ADHFE1, TTC23L, ICMT, AGTPBP1, CSNK2B, GOLGA6L5P, SMIM19, CDS1, ZNF410, CD83, RADX,
LOC100131347, TINF2, FANCE, CHMP4A, KITLG, TBC1D7, C1orf226, CRACD, RAF1, IFNGR1, FANCD2, PRMT9, SNX16, RABGAP1L, RCHY1, MARVELD3, MAP2, RNU2-1, TPMT, DNAJC27-AS1, PITHD1, BMS1P20, PEF1, USP48, AUTS2,
TFCP2L1, PTPN13, DBP, PMS2CL, SEC24B-AS1, AQP6, EXOC1, SNORA59A, ZC3H7A, RNU2-2, MREG, LGALS4, GPR155, GLUL, ELMOD2, AIMP1, CDC16, SPDYE3, N4BP2, NMU, ZBTB10, HBS1L, SLC25A4, MMS22L, DMAC2L,
MED6, LOC100294145, C1GALT1, UBE2Q2P1, LOC148709, PTPRS, SPSB2, RMDN1, CCNA2, MFAP2, FHIP1A, LOC493754, GPR156, FAM86JP, MANEA, GRK3, SMAD9, ALG1L1P, KDM1B, LOC100130357, BTBD7, STMN1, VEPH1, ACVR1C, ZNF184,
TRAM2-AS1, RNF167, C1QTNF3-AMACR, SCML2, FUT2BP, ZNF79, TNNC1, NHLRC3, MAOA, LOC100507002, ZNF367, PAPSS1, HDAC9, ENOPH1, SLBP, RN7SK, NECAP1, DTNBP1, CNPY3, ANKRD10, TRAPPC6B, LOC100507053, CEL, TTC9, PTGER4,
OTUD6B-AS1, SAYSD1, ZBTB25, RNF43, KLHL7, LOC728323, FNTA, FANCD2OS, NAGA, DAPK2, N4BP3, RAD51AP1, MMUT, CENPM, RTKN2, PRKAR2B, MARCHF9, ZNF12, H2AC17, PPP4R3A, SLC48A1, CHEK2, FARP1, LAMP3, RGMB,
RNF141, SASH1, CCDC121, TERF1, TRAPPC13, UPB1, KCTD6, TMEM40, TMEM179B, ZNF18, MT-TQ, NFKBIL1, SLC39A9, TRIM39, GSK3B, PIK3R3, TMEM128, COG6, MYO6, GRTP1, NDUFAF3, DHDDS, PCDH12, LRRC23, IL17RB,
ZNF318, RAC1, TMEM191A, GUF1, PRO0611, GLDC, TMCC1, TMEM14B, MCUR1, CCDC126, FOXN3, E2F2, LOC148413, NXPH4, HHAT, SOD2, BATF3, ATL1, PMS2P1, CLTRN, CLUHP3, NHSL1-AS1, PDE4B, UBL3, CDKN1A,
KLHL28, CAPN3, LGMN, NR3C2, PSMG3, YTHDF3, BCL7A, ROBO1, ARR3, MBIP, NRXN2, C1QTNF9B, MLANA, FIP1L1, PHACTR1, SAMD4A, DZIP3, PLA2G6, CACNA2D2, COX20, CCDC174, MCM3, C1orf54, ELAPOR2, C6orf136,
FAM76A, PLXDC1, PDZK1, PLEKHG1, GTPBP2, LOC100130093, GEN1, CCZ1B, LRRFIP2, ATP6V1A, POLB, NTPCR, FAM86EP, UNC79, POLH, SOS2, POLR1HASP, SATB1, KLF12, PFKFB1, TEX19, CFAP20DC, TMEM260, MAD2L1BP, FAM86FP,
HPS4, HIRIP3, LCORL, WIPI2, SUGCT, SGPP2, LDHB, RHNO1, ZMAT3, AZI2, DOCK11, ZNF517, MCM4, LYRM2, SOX4, LOC100130027, C4orf46, EBAG9, UBR7, CYP2U1, MAP3K1, CHAMP1, FUT1, RSRC1, VCPIP1,
GPS2, MAP3K14, WTAP, CPM, DUSP8, C7orf25, HSCB, HGSNAT, C2CD5, HOOK1, HP1BP3, H2AC11, MRPS18B, AKAP5, RBAK, NYNRIN, RAB33B, TCF19, NUP153, OVGP1, PHC1, LRRC70, ZSCAN12P1, UBE2V2, PLCD4,
MAP4K5, TIGAR, SUSD6, PXYLP1, CTBP1-DT, COLGALT2, RANBP9, AIMP2, LOC100507250, ATP6V1E1, COX19, DCPH1, PKLR, MT-TS1, HACD2, JMJD4, MED9, ATP6V1G1, CASP8AP2, FLJ37035, RAD51, CDH24, SBSPON, KRIT1, DUSP22,
CIDEB, MLH1, AMACR, BMP2K, PLCB4, ATP8A1, SENP6, RDH12, YWHAH, DTX4, FHIT, ZNF616, PPIA, FAAH, STARD5, MCF2L, ZFHX3, NEB, STT3B, HMGN2, GLO1, NUP50, GAD1, TAS2R68P, UST,
DICER1, MPP7, TMEM51-AS1, TMEM14A, MAN1A1, SRD5A3, TMTC2, ERG28, WEE1, ERLIN2, ESR2, TMEM68, APLF, ARMC1, PAFAH1B1, TSN, KHNYN, TMEM70, DSE, LOC100507424, PEX39, OTUD6B, LYG1, TMEM86A, MOB3B,
TBCK, PHIP, MTX2, NT5M, NRM, PPP1R36, EML5, NID2, LSM2, GDPD1, MT-TH, TEC, SBDSP1, KIF21A, SKOR1, USP45, STX7, NT5DC1, PHF10, GABARAP, MED28, C8orf33, SETD3, LOC643770, ONECUT2,
ALKBH1, PLRG1, TRIP4, PP2D1, RAB23, PGD, LIG4, ARFGEF1, SMIM13, TRIM39-RPP21, LOC100289361
